Organism: Mus musculus
Source: MSigDB 2026.2.Mm, GO biological process

Members (75):
Foxc2, Emilin1, Pxdn, Loxl4, Serpinh1, Ext1, Mmp11, Vps33b, Col1a2, Zfp469, Scara3, Comp, Grem1, Ero1a, Colgalt1, Col5a1, Col7a1, Antxr2, Foxc1, Col28a1, Nf1, Selenon, Atp7a, Col2a1, Scx,
Lmx1b, Lox, Loxl3, Crtap, Loxl2, Col11a2, Cyp1b1, Vipas39, Plod1, Aebp1, Efemp2, Col14a1, Adamts7, Adamts12, Tgfbr1, Adamts2, Col4a5, Col5a2, Col4a1, Anxa2, Loxl1, Col4a6, Adamts14, Col6a1, Col11a1,
P3h1, Dpt, Adamts17, Mkx, Col1a1, Rb1, Col4a4, Chadl, Adamts19, Sfrp2, P4ha1, Col4a2, Plod3, P3h4, Col3a1, Tgfb2, Fkbp10, Plod2, Col4a3, Serpinf2, Mia3, Tnxb, Optc, Acan, Ddr2

Set: GOBP_COLLAGEN_FIBRIL_ORGANIZATION
collagen fibril organization
Exact source: GO:0030199
